# late infantile neuronal ceroid lipofuscinosis 8

Organism: Homo sapiens
Source: GenCC gene-disease validity submissions

Genes (1):
- CLN8 (CLN8 transmembrane ER and ERGIC protein): supportive (autosomal recessive, Orphanet) PMID:32412666 PMID:34684815

Identifier: MONDO:0979370
